Organism: Homo sapiens
Source: Probes & Drugs

Targets (4):
- F13A1 (coagulation factor XIII A chain): covalent; biochemical pActivity 6.24
- TGM1 (transglutaminase 1): biochemical pActivity 4.75
- TGM2 (transglutaminase 2): covalent; biochemical pActivity 5.74; cellular pActivity 5.75
- TGM3 (transglutaminase 3): covalent

Compound: PD139616
